# endocrine-cerebro-osteodysplasia syndrome

Organism: Homo sapiens
Source: GenCC gene-disease validity submissions

Genes (1):
- CILK1 (ciliogenesis associated kinase 1): moderate (autosomal recessive, Genomics England PanelApp); strong (autosomal recessive, Labcorp Genetics (formerly Invitae)) PMID:251352 PMID:19185282; supportive (autosomal recessive, Orphanet) PMID:19185282; strong (autosomal recessive, PanelApp Australia) PMID:19185282 PMID:24797473

Identifier: MONDO:0012980
